RELA (RELA proto-oncogene, NF-kB subunit)
Homo sapiens, ChEA3 tissue library, urinary

Content: genes co-expressed with the factor in samples of this tissue

Co-expressed genes (300):
ZYX, TBC1D25, CRTC2, SART1, ZC3H3, VPS37C, MED25, RALY, KLF16, SH3GL1, PLPPR2, MAPK7, HSF1, SP2, TMEM184B, CIZ1, GDI1, MED16, KLC2, GSK3A, GPR137, PIP5K1C, AKT1S1, STX5, STK40,
REXO1, INTS15, MLLT1, FZR1, GMEB2, OTUD5, RCE1, GNB2, MED15, DCAF15, SYVN1, FBRS, BAG6, GIT1, SF3A2, CSNK1G2, ARHGAP39, R3HDM4, ZNF865, UBALD2, WIZ, RAB35, FBXL6, BORCS8-MEF2B, ATN1,
CANT1, MAP7D1, PCIF1, FOXP4, PTPN23, DDA1, AP2A1, MED26, CDC37, MLF2, CPSF1, SLC75A1, GNL1, YIPF3, TMEM214, ZNF777, ATXN2L, TMEM259, SLC10A3, ERF, TESK1, FPGS, SF1, NECTIN2, SPATA2,
STRN4, DPAGT1, SIRT6, PPP6R1, GNA11, ZFPL1, PRKACA, ATP13A1, CCDC97, MEN1, MEF2D, ACD, PIGT, SBNO2, TFE3, UBAP1, NCLN, PRKCSH, AP3D1, MEPCE, CFL1, PTBP1, MAF1, ZNF384, ZNF579,
DVL3, XAB2, ZDHHC8, PCNX3, MAP2K2, INPPL1, CAPNS1, SRF, PIK3R2, PIAS4, ATG9A, SZRD1, RAVER1, TCF3, RFX1, MOSPD3, FLII, NPRL3, SSBP4, RTL8A, CCDC85B, RAB11B, PRR14, CNOT3, TLNRD1,
SCYL1, CHMP1A, BTBD2, ZNF296, SF3B4, CDK9, ATF6B, CYB5R3, BICRA, TTYH3, C11orf24, PRR7, BCAR1, SHARPIN, SPINDOC, DPP9, SEC24C, PPARD, TRAF7, MEX3D, MAP2K3, MIDN, RPS6KA4, PRKD2, ZBTB17,
PITPNM1, PHC2, ARAF, SGTA, ADCK5, GNB1, TRAF4, PRAF2, DAPK3, LMF2, FIZ1, ZDHHC18, ARF5, TRAPPC14, AGPAT1, PPDPF, CLCF1, CIC, CDC34, CCNK, TAF6, RARA, UCKL1, RELB, TYK2,
PI4K2A, RNF126, SHKBP1, LRFN4, CPNE1, MTCH1, JOSD1, SCRIB, TICAM1, ABCD1, YTHDF1, PXDC1, MAST2, TPD52L2, NCOR2, RNF31, ZMIZ2, ELK1, ZSWIM4, MUS81, RXRB, CTXN1, ZNF580, CLASRP, AKT1,
ABHD16B, EPHA2, MAP2K7, EHD1, EMD, MBD6, PRCC, SLC35A4, LRCH4, STARD3, INAFM1, INTS1, ARF1, MAP3K11, SDF4, SEC16A, HNRNPUL1, NACC1, MAP1S, TRIM26, GRK2, LRRC8A, RABGGTA, MRTFA, CDC42EP4,
SMPD4, HMG20B, BCL7B, EVI5L, NFKB2, RASSF1, NELFB, TGFB1, C11orf68, GIPC1, AUP1, SRPRA, ADAT3, CHERP, SPACDR, PPP1CA, GYS1, ZNF668, GLI4, GNAS, DXO, RAD23A, NFKBIL1, CHMP4B, STX10,
PEX14, RHBDF1, FOXJ2, ARHGDIA, BCL3, ZNF319, SF3A1, DOHH, SAMD1, FBXL12, UBQLN4, POLR2E, DUSP8, TOR2A, TMUB1, RING1, ACTN4, CDK11B, CC2D1A, ZNF653, FBRSL1, CA5BP1, ELL, MYPOP, HGS,
TMEM63B, POM121C, SNAPC2, EML3, SYDE1, SLC25A22, RAB40C, ATG4D, FURIN, NPDC1, CCDC22, PXN, HNRNPUL2, SETD1A, MAFG, RPL28, RNPEPL1, PDLIM7, ATXN7L3, ATG2A, ZBTB7A, USP20, OGFR, UPF1, SLC35B2
